# actin filament organization (GO:0007015)

Organism: Danio rerio
Source: FishEnrichr library GO Biological Process GeneRIF Predicted zscore
Set type: genes predicted for the term from their co-expression with genes already linked to it

Genes (85):
meis1b, apoa4b.1, lum, met, piezo1, vdac2, rpl5a, fzd2, pdgfra, dusp6, jam3b, myo5b, zeb1b, kitlga, cdon, lrp5, foxo4, myo18ab, cavin1b, myo1cb, creb3l2, col12a1b, krt8, rab11a, fermt2,
plod1a, hspg2, fbn3, macf1a, erbb2, cav1, kdr, inppl1a, net1, tgfb3, mmp15b, akt2, col12a1a, dtnba, sptan1, gamt, plxnb2a.1, tbx2b, col1a1b, ppp2r3a, ldb3a, pdgfrb, rock2a, hmcn2, amotl2a,
svep1, col2a1b, pkd2, ephb4b, myo1b, sdc2, vgll4b, erbb3a, mmp2, myo18aa, slc6a9, adgra2, fgfr2, cd2ap, myh10, yap1, jupa, lrrk2, tp53bp2a, vclb, col4a6, itgb1a, cyp3a65, myh9a, quob,
il6st, sox9a, mmp14b, smyhc1, mef2ca, igf2b, erbb3b, dmd, col18a1a, col4a5
